Organism: Homo sapiens
Source: Harmonizome dataset GO Biological Process Annotations 2025
Set type: biological process
Association: gene-biological process associations from curated gene annotations
Measurement: association by literature curation

Genes (9):
- AACS (acetoacetyl-CoA synthetase)
- ACSS3 (acyl-CoA synthetase short chain family member 3)
- HMGCL (3-hydroxy-3-methylglutaryl-CoA lyase)
- HMGCLL1 (3-hydroxy-3-methylglutaryl-CoA lyase like 1)
- HMGCS2 (3-hydroxy-3-methylglutaryl-CoA synthase 2)
- KDM3A (lysine demethylase 3A)
- PPY (pancreatic polypeptide)
- PRPS1L1 (phosphoribosyl pyrophosphate synthetase 1 like 1)
- SIRT6 (sirtuin 6)

Gene set: small molecule biosynthetic process
The chemical reactions and pathways resulting in the formation of small molecules, any low molecular weight, monomeric, non-encoded molecule. (Gene Ontology, GO_0044283)
Link: http://amigo.geneontology.org/amigo/term/GO:0044283
